Organism: Homo sapiens
Source: Harmonizome dataset DisGeNET Gene-Disease Associations
Set type: disease
Association: gene-disease associations curated from genetic association studies
Measurement: genetic association by data aggregation from genome-wide association and other genetic association studies

Genes (16):
- CFHR1 (complement factor H related 1)
- THBD (thrombomodulin)
- NLRP12 (NLR family pyrin domain containing 12)
- CFHR2 (complement factor H related 2)
- C5AR1 (complement C5a receptor 1)
- CFP (complement factor properdin)
- CR1 (complement C3b/C4b receptor 1 (Knops blood group))
- CFB (complement factor B)
- CFHR5 (complement factor H related 5)
- KRT5 (keratin 5)
- CFH (complement factor H)
- CFHR3 (complement factor H related 3)
- C3 (complement C3)
- CFI (complement factor I)
- CD46 (CD46 molecule)
- DGKE (diacylglycerol kinase epsilon)

Set: C3 Glomerulopathy
Link: https://www.disgenet.org/browser/0/1/0/C4087273
